regulation of response to stimulus
Homo sapiens, Harmonizome dataset GO Biological Process Annotations 2015

Any process that modulates the frequency, rate or extent of a response to a stimulus. Response to stimulus is a change in state or activity of a cell or an organism (in terms of movement, secretion, enzyme production, gene expression, etc.) as a result of a stimulus. (Gene Ontology, GO_0048583)

Link: http://amigo.geneontology.org/amigo/term/GO:0048583
Set type: biological process

Genes (3000):
FLT3, CD79B, ACVR1B, UCHL1, ABRAXAS1, CCBE1, CNOT9, MARVELD3, RYK, IFNLR1, ATP6V1H, CAMK2G, STRA6, NPY, ZEB2, SLIT3, NR1D2, PAK5, SAG, HGF, MYDGF, SOST, SALL1, NAIP, MINK1,
PCSK6, WTIP, NETO2, GPSM1, UBQLN1, AKT1, ENTPD5, C6, FGFR1, TRIB1, ALOX15, BDKRB2, RAD51, CARD19, CAV2, ADAM8, ARHGAP20, SRPX, CASP5, P2RX2, MNDA, TAB3, HLX, EGFL7, CITED1,
PSMB10, GDF6, IL2RA, RWDD3, SH3BP4, RIPK1, ITGA4, RSAD2, FGF23, IL15, OMG, MET, SKOR2, SUFU, INTU, SPIN1, TMEM198, STAT5B, CD40LG, ZBED3, CACNG7, ARHGAP39, NRG2, CREBBP, INHBB,
ITGA1, DOT1L, ZNRF3, BMP10, PLXNA4, RGS9BP, TNIP3, CFHR5, HCRTR2, DKK1, FOXO3, TGIF1, PAFAH1B1, GREM2, BARX1, NREP, RPS6KA2, NSMCE4A, IRS1, PRKACB, SLC38A9, IRF3, SRSF6, DDX5, FAM89B,
SECTM1, PRDM14, FZD8, NLE1, CD226, WNT2, SMARCA4, RFTN1, VCAM1, TMEM101, GATA2, FGF6, ASPN, YES1, BUB1, DGKZ, KIF7, SETD6, RPS27A, CD44, RIPK2, CTSK, HIC1, VASH1, FES,
SOD2, IFNA7, PFDN5, PSME3, RCAN3, KMT5A, YWHAB, TMBIM4, BABAM1, AFAP1L2, RIC8B, ATM, EGFR, GIT1, FOXD1, AFAP1, UCN, PDX1, SELE, MALT1, UNC5CL, CD81, TTK, DRD4, PPP1R2,
BBS4, AMBP, C1QB, PTPN11, WIPF3, DKK4, PLEKHA1, ADAMTS20, RRN3, SH2D3A, LCP2, TAF9B, PSMA5, GHR, DKK3, AHI1, MIER1, FPR1, MLST8, IL33, ARHGEF11, USP14, DRD3, TRIM38, PSME1,
ARHGAP4, CASP8, INPP5K, GAS1, RHOT1, ARHGAP12, WIF1, PXDN, RHEB, PSAP, PRCP, WNT16, PIN1, LRPAP1, BMP6, PLEKHG2, MPP7, NCKAP1L, OTUD7B, TRIB3, GRIN1, TP73, CSF2, FGA, G3BP1,
EPN1, SOX2, CTHRC1, PSMD11, CTSH, MYOCD, C1S, ABL1, DNAAF4, TRIM67, IFNK, VAV2, SIAH2, LECT2, PTPN2, FGG, THPO, MYO9B, OXCT1, URI1, KHDRBS1, DLG4, IFNA8, STRN3, CHEK1,
SOCS7, OSBPL8, CCR2, NR1H2, NLGN1, HMGA1, XDH, SNX3, LIMK1, SPG21, PSMB5, MADCAM1, RGS21, GPR21, GSG1L, SMO, MVB12B, ARHGAP17, SH3BP2, PAK3, CYP26C1, FCRL2, GDF9, ACP3, BCL2L2,
PRRX1, SLIT2, TNFRSF13C, UNC5B, JAK3, CAMK2B, PSMA6, LAMTOR1, CYP26B1, DIRAS2, C1QC, CFI, HAX1, PRAMEF1, H2AX, SLC35H1, MSX2, PTCH2, HIF1AN, SFPQ, S100A14, SKI, PPP1CA, LPXN, DNAJC27,
KDR, XCL1, FGF19, IFNG, ADAMTSL2, INPP4B, RBCK1, CRKL, UBE2V2, NFATC2, MAL, DHX58, GPRASP1, PRKACA, CHMP4B, S1PR2, PRR5L, IFNA6, AVPI1, TMEM102, F2R, INHBA, FGB, SPHK1, PTPRJ,
NFATC4, ARHGEF3, MMP3, TGFB3, CD200R1, AKR1C3, CXCL6, VIL1, MYO9A, AXIN1, BIRC7, CCL21, IFNA10, DLX1, TFAP2B, GPR37L1, GRID2, PIK3R5, MEIS3, FZD1, NPHP4, SRC, TPD52L1, FKTN, FCN2,
BCL2, NFAM1, SRGAP2, SPP1, GSN, IRS2, SIRT6, SYDE1, IL27, HLA-DQA2, GRK3, FFAR4, MAPKAP1, BCL2L10, DUSP2, PARP9, SNF8, TNFSF13, SALL3, STARD13, SH3KBP1, SH2D3C, HDAC6, NPAS2, FKBP1B,
GLI3, CACTIN, SCARF1, CCL5, RNF135, HLA-DRB5, TGFB1I1, VIP, RALBP1, LIME1, AGER, CRIPAK, GNG3, LPAR2, FKBP4, ZFP36, LAMTOR3, IL3, RACGAP1, CR1, MEF2A, VWC2L, RRAGD, PTGES3, ONECUT2,
PSMD9, ARHGAP15, HIGD1A, PRELID1, CRHR2, HOMER1, STAM2, RNF34, SYVN1, DLK1, PARK7, CD63, VEGFA, GPER1, WIPF2, C9, IFNB1, GRK6, AGO3, NCLN, ARHGAP26, DAG1, WAS, NR3C1, PDCD4,
FADD, IFNA2, GDI1, APCDD1, BAMBI, BCL9, FFAR3, WLS, CXCL9, FRZB, MAGED1, IVNS1ABP, AP1S2, PSMD3, RASAL1, CTBP2, HMGA2, ZGPAT, AP1S3, WASF2, LAT2, TMEM127, IL24, MKKS, GDF7,
NUP62, ARHGAP5, UNC93B1, PSMD4, IL20RA, WWTR1, NEK8, RASGRF1, UBB, ALK, NLRP12, LPAR1, CPB2, NANOS3, MADD, TSKU, SGSM3, WAC, BCL10, GIPR, RSPO1, MAP3K19, DCC, PRKAA2, CCNQ,
GRB7, CNTNAP1, UTS2R, MAP3K11, PPIF, ZFP91, ALS2, STYX, CHP1, ADRB2, LRRK2, ARNT, KIT, PIM2, PMAIP1, CCND1, FZD10, RNF169, SPPL2A, DENND1A, ADAMTS3, STK16, GUCA1A, ZNF423, PHIP,
B2M, ADORA3, ADRB1, OTX2, RFFL, ADGRG1, ELK1, EPS8L2, C2CD3, HIPK2, IL17RC, CFLAR, HAP1, SOX9, DTX1, RAB23, NT5E, EEF1E1, HECW1, SORBS3, ALB, CC2D1A, DKK2, CXXC5, G2E3,
TNFRSF14, PHB2, RRAGB, BRK1, UBE2I, ARHGAP44, NOG, GPC3, GRB10, DAB1, PLA2G1B, PSMA2, VTN, C1QTNF3, GPR158, TNIP2, IL20, IFT172, ARAP2, DIXDC1, MCF2, HLA-DPB1, GLI1, CTSB, RICTOR,
NR0B1, IFNA16, ITSN2, IL4, PRKD2, HDAC1, ICAM3, ZDHHC13, WNT7B, IFNL4, FCN1, PSMB4, SOCS1, WDFY3, TRIM32, VSIR, PKD2, RNF146, AGTR1, EPS8, PSMC6, FCGRT, PIAS2, FOXA1, ABI1,
ABR, LGR5, GDF11, CDK10, TRIM40, MCL1, PTK2B, JAK1, ZFYVE9, EDA2R, HTRA4, INHBE, KIR3DL2, ICAM4, FRAT2, ARHGEF18, RAP1B, CHID1, PPARGC1B, CACNG2, APOL3, EREG, CCN1, FERRY3, HTRA2,
TYRO3, C8G, KDM1A, TICAM1, FGR, SOX10, PSMB11, RALGPS1, PDE3B, PROK2, KRAS, POLR3D, MTCH1, CNMD, MAD2L2, PDCD10, FGF17, OLFM4, SMYD2, ADRA2B, TCTN1, HRAS, CD3G, IL1A, LGALS3,
FGF18, NCR3, MAPK3, C1R, EZH2, PAWR, FYB1, CLCF1, NOTCH1, ADAR, DLK2, CLTRN, SAA1, NCOA1, ADCYAP1, ABHD6, PARPBP, DUSP18, SMAD4, METAP2, RHOC, MYLK, TENM1, RARA, GUCA1B,
MAP3K7, TSSK6, KREMEN1, ZMYND11, FOXC2, AKT2, CDKN1B, MEF2C, CNPY3, MAGI3, DEPDC1B, G0S2, HRK, STAT5A, CCL19, KANK1, PSMD1, HHEX, USP47, EPS15L1, LEF1, ELANE, GFRAL, RASGRP4, APP,
UNC13D, RASD2, TAOK2, HCST, SBK2, ITGA3, PLAT, ZIC1, CBL, PAQR3, UCHL5, OBSCN, PTK2, S100A7, CHRDL1, MAPK8IP1, MTOR, NLK, GPX1, VEGFD, BAG5, PIK3R4, RNF168, PCBP2, SKAP2,
NEK6, CNGB1, TLR10, RGS6, TNFAIP1, STAM, RHOH, LAMP1, RGS20, ADAMTS12, ESM1, TRABD2B, TELO2, NDUFS3, PIK3CG, MTMR4, PARP1, CRH, ARHGAP31, PPP3CB, MAP3K5, SHB, C5AR1, MNT, ADRA2A,
PDE6A, HRG, ENG, PLCG1, NCOR1, DSCAM, UBR5, NEUROD2, TRAP1, SOCS5, FGF8, GSC, TGFA, GDF10, NR2C1, DDIT4L, RIPK3, BMP8A, NFKB2, NDRG2, SHPK, CNTNAP4, TBC1D7, NLRX1, IL10,
HLA-DPA1, PRDM16, JAG1, APIP, DYNLT1, EPHA4, USP1, RS1, DDRGK1, ADAM17, SLC7A2, TRAIP, ERCC6, CSK, ACVR2A, RAMP2, APOD, C2, MYO1C, C1QTNF1, HRH4, RNF41, GRINA, CCK, ATP5IF1,
RGS2, ARHGEF7, EMD, LSM14A, LAMTOR5, ICAM1, GHRHR, PDILT, GCNT2, DRD1, HTR2C, EDN1, BAG4, RC3H1, PF4, PSMB6, CMA1, BICC1, PMEPA1, AR, PTPRR, TRABD2A, STX4, ANKRD6, QRFP,
REG3A, CHRNB2, TLE1, S100A9, CXCL13, DTNBP1, PDIA3, SLC25A5, NLGN2, ITK, PKN1, OGA, ITCH, SGIP1, FOXM1, EFNA1, GUCY2F, FBXL15, RB1CC1, PDE6B, GAREM1, CASK, RNF5, IL18BP, PPP4C,
SLA, SYP, PSMA3, PRKCE, VAV1, CTSS, ZDHHC17, PAXIP1, STAT3, CEBPG, UBE2N, STK25, NCK1, SRGAP3, PPP1CC, ARHGEF16, SYNGAP1, SAMSN1, SLC25A6, NTRK1, FAIM2, SHH, CMKLR1, SIK2, E2F1,
TKFC, G3BP2, BCL6, OGT, WWC1, TRIM5, SAMHD1, UBE2B, CACNA1F, ARHGAP32, TBC1D23, C18orf32, AKAP10, RNF111, PACS1, HTT, DNM1L, CRP, GADD45G, MYORG, RASGEF1A, TMED4, THEMIS2, GLI2, SH3TC2,
TLR5, ADIRF, ZC3HC1, IL11, AVP, IFNA4, FGFR2, RPH3AL, EDAR, FGF21, MAP3K20, KLRD1, FGFR4, GNA12, NKX2-1, CRTAM, TGFBR3, ERP29, PRKCG, SASH3, DLX5, PPEF2, HOXA1, GNAI2, NTRK2,
HTR1B, WNT5B, STK40, STMN3, GP5, SCGB1A1, GPHB5, PIK3R6, CRLF1, CDH3, PAK1, ASH1L, HHIP, TBX18, KIR2DS1, DDX17, NKD1, AKAP3, CHUK, CIDEB, POLR3F, GUCY2D, L1CAM, HLA-DRA, SCOC,
PIDD1, TNKS2, C5, HYOU1, NSD2, RAB7B, TERT, HBEGF, TSC2, MAP3K2, IL20RB, AKR1C2, FCGR2B, SEMA4D, YBX3, CXCL12, SH3GL2, C3, GRM1, FGFBP3, UFSP2, SERPINC1, LHCGR, CCR1, BCL2L12,
TERF2IP, CDON, FECH, UBR1, ARHGEF2, RHOBTB1, MGMT, SPART, FIGN, PJA2, RCVRN, JUP, PTCH1, KSR1, RASGRP1, BTC, CDKN2D, EGR1, MIF, VWA2, KCTD8, IL22RA2, GJD4, SP100, TNFSF13B,
GCG, HEYL, F3, TAGAP, APLP2, TIRAP, ELAPOR1, MAP3K9, PDE10A, MAPK8IP3, CDKN2A, CTNNA1, YWHAE, NENF, LRRK1, CCR4, PRKCZ, ARL2BP, NEURL1, CRADD, DDX39B, CCNY, ADH7, RGS19, ATF1,
ACTG1, CCDC22, CLN3, CCL24, TBK1, KCTD13, EDNRA, LTA, WFS1, SOD1, HCRTR1, CYP26A1, PRAMEF16, TFAP2A, CCL2, MIB2, PEG10, BIRC5, PLAUR, PLSCR1, PARL, C5AR2, RASA4, DYNLL1, DUSP15,
CD14, ZEB1, DUSP4, CTNNA2, MC4R, TRIM59, HMGCR, LIF, INCA1, TSPAN5, ENAH, RAMP3, KIR2DL1, CHAC1, NR2C2, GAB1, FNIP1, TTC21B, PELI3, PPM1A, TCF7L1, RASSF2, BMPER, HSBP1, LGMN,
TGFBR1, LMBRD1, HEBP2, DUSP14, ADK, GCLC, SH3BGRL, RAB12, PSMD5, C1QTNF12, NR1H3, PLPP4, RANBP9, TUT4, APEX1, ELMO1, SARM1, STK24, DISC1, NRG1, F10, DUSP5, CCL3, TMPRSS6, ZP4,
APBB1, MDK, PEA15, TAF9, PRDX1, MAPK8, EIF2AK1, NME5, SHOX2, APOA1, P2RX7, ROR2, TRIM16, GDF5, ITSN1, CD24, PPP1R9B, GDNF, RUSC1, TGM2, MAP4K1, IL21, APOA2, FAM13A, NONO,
CTNNB1, ZNF675, PTPN22, CYP1B1, MYOD1, PRKN, MYO10, CD55, F12, CD37, PALM3, PLXNA3, UACA, TMEM204, TREM2, BRCC3, CXCR4, IFNA14, DRAXIN, MEN1, GRK7, CAMK2A, TWIST1, DOCK1, MSX1,
BMP4, ADIPOQ, IFITM1, SPRY2, ELMO2, MST1R, CYSLTR2, HCK, DUSP19, FST, PADI2, TLE2, TNKS, GSDME, SPOP, ARHGAP29, ARHGAP35, XIAP, NLRP3, BCL2A1, RRAS, IFNGR1, ASPM, MDFIC, STK4,
TRAF4, PPP3CA, PLIN5, AKAP6, LAG3, APCS, IL31RA, TNFAIP6, CSNK1G2, IRF1, CAPRIN2, METAP1, PSEN1, AIP, SERPINF2, FABP4, TRIO, NDEL1, MAP2K7, CDKN2AIP, STX3, FXN, PRNP, TOB1, DVL2,
ACVRL1, CDK16, TSPAN15, TFDP1, RPS19, C3AR1, ARHGAP11A, GRIK2, GIP, GPR37, SNX25, CITED2, ARF1, RAD52, TLR7, ERAP1, FGD1, CASP1, DYNLL2, ANO6, TRIM25, PRAMEF17, RHOF, PTGS2, GNG7,
TULP3, RSPO2, SH3RF1, LEPROT, STARD8, ACTR3, MICB, CARD14, TBX20, AP2A2, GRK1, MMP28, NUDT16, SBNO2, TIGAR, CDK5, NEDD4L, MAGEA1, KRT1, ULK1, ATP6AP1, SCRT2, PPP4R2, S1PR1, C8A,
ASCL1, DYNC2H1, ACP5, ANGPT1, CDKN1C, GRK2, F11, UBA5, HEY2, MLLT3, FGFBP1, NOD2, KISS1R, DUOXA1, PIK3CB, FGD3, DVL1, AGO1, WNT8B, ARHGEF17, GDF3, ASXL2, BECN1, BABAM2, TAB1,
CNTN2, SCAI, TPT1, ARHGAP8, FRAT1, PRKD1, CACNG3, PSMD6, TNFRSF21, RHOA, PPM1F, CALCRL, ZNF580, ANKRD26, SOCS3, PXN, RHOG, PLCE1, TNFRSF1B, ISL1, RGS3, BNIP3, ALOX15B, PDE2A, STK26,
ATG7, HLA-DRB4, TLR1, BECN2, GFI1, SKOR1, FOXH1, DDIT4, FZD4, WNT4, FZD5, VWCE, TNRC6B, MPV17L, SNW1, ADA, NUMB, FOXJ1, TRPS1, MAP3K3, CRTC3, NKX2-5, HES1, SMAD7, ACVR2B,
STK11, ZYX, VNN1, TRH, LAT, ULK4, SHANK3, PCGF2, LEMD3, PSMA7, CARD10, RMP64, WWC2, EDNRB, PPP3CC, SEMA5A, PTEN, RAD9A, ABRA, GRK5, RGS1, CSNK1A1, GRB2, ZBTB1, CYFIP2,
LILRA1, IL17F, BMP3, CDC37, SLC11A1, ARHGAP45, OTULIN, GLIPR2, PDPN, RHBDD3, TBX1, CLEC4M, RPA3, FGF20, SH2D1B, AGTR2, GYPA, GDPD5, IL1RN, MSTN, BLNK, ITGAV, AZGP1, UBR2, ITGB1BP1,
BAK1, S100A12, MAPKAPK3, BPIFB1, TYROBP, YWHAQ, KCTD11, AGPAT2, MYOF, CAVIN3, OFD1, GPR68, ENPP1, ATP6V1C2, UFL1, RNASEH2B, CER1, GRK4, MASP1, ATXN1, IRAK2, ROBO1, SNX13, RGS18, P2RX5,
HTRA1, ANKRD17, MAP3K15, SIGLEC1, TYK2, ZAP70, RET, SLA2, GPLD1, C2CD5, RSPO4, PIK3CA, CRLF3, TRPM4, INVS, PNPT1, COPS8, PIGU, IKBKE, CASP9, CTSG, REPIN1, GRM5, GDF2, FSTL3,
AKT1S1, EDA, LMNA, RNF149, CDC42SE2, MT3, RPS3, MLC1, STAB2, TNFRSF11A, VAMP2, CD28, LGR4, PYCARD, FGD2, OTUB1, SUPT6H, STXBP2, SELP, HEXIM1, ID1, GPS2, CXCL1, PSMD12, PSMD10,
UBE2O, ACE2, MACF1, RASAL3, BIRC3, IL1R1, SOX7, JUN, GCSAM, SOCS4, HMGXB4, SH2D2A, TSG101, PPARG, VDAC2, MYO1F, TMC8, PPBP, CACNG5, STXBP4, GDF1, THEMIS, PSMB8, AURKC, PTGER4,
GPSM3, THBD, BMP7, RPGRIP1L, BICD1, PGAP2, LANCL2, MLLT11, DMRT1, RRM2B, RAD51AP1, UBASH3A, THRA, AP2A1, FGFR3, SMAD2, PROS1, FLOT1, BCLAF1, MAP3K8, F2RL1, ST20, MTPN, YWHAH, STOML2,
AIM2, EIF2A, SLC35F6, ULBP3, CLNK, LGR6, PF4V1, ZNF703, FABP7, ZRANB1, ZNF385A, BCDIN3D, TRIM62, WNT3, NKD2, ITGB2, IKBKG, DEDD2, MAP3K10, GRAP2, GJA1, ING2, IFIT1, CDC34, TNF,
HAND2, TLR9, LPAR3, MBL2, C1QTNF2, NET1, MVB12A, MLIP, AKAP12, LBP, CAV1, CFB, RGS7, HIPK4, CHP2, PRR5, MMD2, GPX4, ADRA1B, LMO3, DBNL, SASH1, CD300A, FBN2, REG3G,
FCER2, SSX2IP, EIF2AK3, ECM1, EI24, RASGRF2, SIAH1, CD4, ICAM2, ATG5, GLRX2, ARHGAP10, CD109, NFATC1, STAT6, IFT122, DUSP8, THBS1, IGF1, PGLYRP4, TRIP10, USP20, RPS6KA1, AKAP13, SNAI1,
XPO1, MAPK10, FBXW7, SFRP4, COPS5, NLRC4, RRAGC, NLRP6, IL18R1, ARRB1, ARAP3, SKAP1, FCER1A, TSSK4, F2, ACTB, CSF1, ARPC1A, PVR, A2M, C1QA, IGFBP6, BTLA, RGS22, MASP2,
OSM, AP1M1, NFKBID, PPARA, RORA, KLHL12, MAP2K3, MAP2K1, PDIA2, NLRP1, TC2N, MAP2K6, MAP2K4, PLA2R1, SLC35B2, NFATC3, NRAS, PKHD1, SHANK1, ZNF536, NBR1, CREB3, DDX60, SFN, ACVR1,
RNF43, PRAMEF6, PI16, HERPUD1, PLK2, MID1, PIK3C3, CD36, NMT2, TSSK3, GPX2, BAD, RPS6KB1, MYO1G, HSP90AA1, CTF1, MED12, GPR183, NKX3-1, UBE2D1, AGT, RABGEF1, MICA, NGEF, CDK12,
RPS6KB2, IFNA5, YWHAG, CLEC7A, NDFIP1, PLPP3, RCAN1, PELI1, GNG4, EPHA7, DLC1, TEC, ARHGDIG, GDF15, KLHL6, RNF115, PRRX2, DAPK3, LIMD1, SERPINA12, DAPK2, RAC1, BRCA1, PID1, CLU,
RNF220, ECT2, OPTN, PGLYRP2, NDFIP2, UBE2D2, RHOBTB2, FAM162A, APOH, CFHR1, OPRM1, IKBKB, LGALS9, ARPC5, DRD2, NPY5R, BMP15, ARHGAP1, PSME4, TRIAP1, TGFBR2, IFIH1, NPY2R, THEM4, SLC35C1,
NOD1, WNT9A, UBA52, LFNG, SMAD3, CHD8, GDI2, DAPK1, TNFSF14, ADAM10, PM20D1, PIM3, DDIT3, STAMBP, NFKB1, DLX2, RALB, IER3, CDH2, FLT4, BCL9L, KIF26A, ARL6, POLH, DAXX,
CDK5RAP3, PIGR, ITGAL, GRM4, VRK2, ENPP4, SULF2, TNFSF4, IL16, TRAF1, IL13, DEK, MAP2K2, HLA-G, GLG1, SEMA4C, BAIAP2L1, SCIMP, UBE2D3, CNTF, OPA1, AKAP5, SERPINB2, TCF21, KIR2DL2,
CDC73, GIT2, TRIM13, TNRC6C, XBP1, ITGB7, IRAK4, MED1, CD276, CD1D, DLG1, MUC1, PPP1CB, KL, TP53INP1, NPHP3, IL17RA, GPS1, PIK3CD, IRS4, IGFBP5, BIRC6, SIGIRR, LIMS2, RPA1,
SPNS2, PRKG1, SUPT5H, CTDNEP1, IL2, SMPD1, NF1, CDH1, CUL4A, PALM, SOS2, FZD7, SMURF2, PGLYRP1, TNFSF10, IFNA17, NRG4, PELI2, RITA1, PHPT1, LZTS1, CYP4F2, ZNF366, JAML, WNT2B,
ANKRD54, TNIK, EFNB2, AXL, KLKB1, IHH, NLRP10, ATP6V0C, SPAG9, PTPN13, RHOD, RB1, PIAS4, VAMP8, NOS3, TMBIM6, MFN2, CCAR2, MAPK13, FNTA, TIAM1, TLR6, NFE2L2, MID2, IGBP1,
TNIP1, PPARD, CREB3L1, FLNA, SLIT1, SESN1, SIN3A, POU1F1, HTRA3, ZFAND6, NACC2, TENT5A, MR1, TBC1D14, SEZ6, RNF31, VASP, OPHN1, PTGIS, SPRED1, SENP2, BCAR1, AGO4, NRXN1, MDFI,
MAVS, ALOX12, ADAM9, VEGFC, ARRDC3, MZB1, KLRC1, RNF126, NCK2, FCGR2A, NHERF2, LITAF, CHMP4A, PRKAA1, SERPINB4, NPFF, IL23A, RETN, DENND4B, TFAP4, IL17B, TBC1D10C, LCK, PSMF1, AZU1,
PDE4D, RNF216, LTF, HIPK3, EEF1D, EYA3, AP2B1, LILRB1, DIRAS1, NFAT5, RGS16, TAX1BP3, CHORDC1, FOXP1, PSMA1, PROC, BMPR1B, APC2, RASA1, SH2B2, PPP5C, TRIP12, TIMP1, DNAJB1, PSMB7,
PTH, KCTD12, ARHGEF9, ATR, CTNNBIP1, CNR1, EYA1, NEK10, SESN2, TAB2, STING1, SNX6, CHN1, CXCL10, FBXL2, BTK, HMGB2, ITPKB, MAPK7, TIPE2, AXIN2, POR, MCC, CBLC, KITLG,
DACT3, CD34, BMP5, CARMIL2, TNK1, TLR4, FCRLB, LBH, AJUBA, FCGR1A, EXOSC3, TIMP2, SCFD1, FCN3, FAS, EID2, SYBU, ULK3, CXCL5, LTBP1, PSMC4, SH2D1A, FCRL5, ALOX12B, CREBRF,
PLD2, NPNT, OSMR, MGLL, NLGN3, IL5, KIR3DL1, INSL3, VAV3, CD247, MS4A2, VAPA, SCARA5, TGFB2, RARRES2, POLQ, SOX15, CNKSR2, ARPC2, PPARGC1A, MAPK1, NANOG, BCR, IFNAR2, IQGAP3,
CD38, KCTD16, CSNK2B, CD47, SHISA5, SSTR4, PHACTR4, MAPK11, TXN, RGS17, IFNL3, ABL2, NPFFR2, DUSP10, ARHGEF6, SELL, ABCA1, FRS2, LDLRAP1, CD3D, RAET1E, STUB1, CREB3L3, IL6R, UBD,
SUSD4, ZNF622, CARD9, CX3CR1, CLTA, HDAC2, SOSTDC1, SHC1, RBPMS, WNT8A, RGS5, RHOU, TP53, C8B, GZMB, HES5, CR2, FGD4, RFWD3, VWC2, WNK2, PTGIR, POGLUT1, EIF2AK2, ROBO2,
RDH11, BAZ1B, TANK, SRGAP1, STARD10, PIK3R2, COL3A1, NEUROD1, UFM1, CAMK1D, THY1, MMP26, SPHKAP, FGF3, MAP3K21, P2RX4, DIPK2A, ARL6IP5, CTLA4, IL27RA, CACNG4, KLK8, CARM1, ULBP1, CHD5,
WASL, CFH, RASAL2, ARHGDIB, HTR6, RIGI, AIDA, APOBEC3F, P2RX3, ELP2, PLEKHG5, HSP90B1, ELMOD2, S100A4, FASLG, MAP3K12, CDK6, NGF, ARHGAP33, RFNG, INPP5D, SERPINB9, CAV3, PTPRE, DLL1,
BMX, PLEK, KLK14, GUCA1C, MVK, CTSC, CSPG4, PTGER3, APOC3, RSPO3, NRP1, FEM1B, STEAP3, MISO1, NOC2L, RAC2, TSPAN14, CD200, CD79A, ZFYVE28, CNGA1, BRSK2, C4BPB, USP33, RNF8,
GHRH, GATA1, CIDEA, IFI16, CD86, CYP27B1, TLR3, CXCL11, EPS15, TRPC3, GSK3A, RGS4, PPP2R5D, DGKI, HOPX, BAIAP2, SEMA7A, TNFRSF12A, PRKCQ, PPP2R1B, KLK5, HSP90AB1, EPGN, HYAL2, ARHGEF1,
TP53BP2, CCL7, BIK, CD59, ACAA2, CASP2, FAM110C, BMPR1A, KLRG1, IFT88, CXCR2, HTR2B, IFI6, CLC, PAK1IP1, MYH2, FCGR1BP, MAPKAPK5, NOS1, RAP2A, RNF6, FBN1, CISH, IL6ST, NCOA2,
TRIM33, NOTCH2, SYK, NRK, CD160, MBD2, RPS6KA5, CXCL3, LAMTOR4, PDE5A, CLOCK, IGFBP4, COL2A1, ARHGAP9, RACK1, WNT3A, KCNN4, RAB33A, RGN, MTA1, HIPK1, CDK1, TRIB2, RHOT2, PDCD6,
GALNT11, RHOQ, IL33R, MAS1, SHARPIN, ELL3, LURAP1, VANGL2, STK39, SOS1, INPP5F, MCF2L, C1RL, THBS4, IFT54, GTF2I, GLIS2, MMP2, PDPK1, RHOB, HPX, MOV10, NOL3, AGO2, GADD45A,
RGS10, ITGA6, TRIM27, CRIPTO, TSPAN8, THOC5, STX2, SPINK1, DAB2IP, CALR, THOC1, ARHGAP36, ZKSCAN3, IGF1R, USP18, TMEM9B, DBH, NOS1AP, EVC, PLAU, GH1, FCGR3A, S100B, C4BPA, SPINK5,
CNIH2, ARHGAP19, CYP4F12, IGFBP2, HMOX1, DUSP3, MFNG, USP34, ACKR3, CD74, TRAF3IP2, TSPAN6, SDCBP, PPP1R15A, PCSK9, UIMC1, FAM20C, ADGRA2, KMT2D, CSF1R, GRIN2B, PER3, TRADD, ACTN2, KIDINS220,
NRBP2, RGSL1, SCYL2, RFX4, STK36, SFRP1, BLK, CLEC6A, IL17A, ICMT, TRAFD1, CRY2, MAPK8IP2, SGMS1, AP1B1, NEDD4, TRAF3, NTF3, APOE, IFNA21, NOX4, MYADM, TAC1, GP1BA, F7,
CTH, FUZ, PSMC2, PSME2, SPRY3, DEPDC7, ARAP1, PAG1, HLA-E, MARCO, PRAMEF22, FEM1A, PRAME, NPC1, ARPC3, ARTN, PRAMEF2, IL1B, ARAF, NR4A1, PDE6H, MYOG, SIX3, FBXW11, RGS11,
GHRL, STAT1, UBC, C1QBP, TRIM24, C7, PTPN1, AP2M1, RRAGA, WWC3, CASP12, APAF1, IFNL2, RELA, CHSY1, SFRP2, C1QL4, STAP1, IL12B, CD3E, TRIM22, HLA-DRB1, TSPAN32, AP2S1, P4HB,
UBASH3B, MC1R, RBX1, SNCA, BST2, LEFTY1, FGF2, FKBP8, ADRA1A, DEPTOR, NCOA3, FGF4, PLEKHF1, IGF2, TGFB1, ITPR2, GAS6, BMF, FOS, SIRT1, PIK3R1, TSC1, CUL3, DUSP22, BANK1,
IFNL1, IL7R, STX7, PLXNB1, CNR2, FBH1, PTGDS, SYNJ2BP, HTR2A, BCAP31, HSPB1, FGF16, ITGA8, CNOT2, GNGT1, RASA3, PLCB1, TRAF2, PSMD2, CFD, PDCL, FGF10, CHST11, NPTN, FCER1G,
ATF4, SLC20A1, USP15, SDHAF2, PGLYRP3, CDKN2B, SH3BGR, PPP2CA, PLCL2, IL17C, S100A8, ARHGAP30, ZP3, SEPTIN4, SPPL2B, APOBEC3G, PPP2CB, GMIP, FOXO1, PPP3R1, TRIM28, WIPF1, BRAP, NMT1, AKAP4,
CHRD, PTPRO, CACNG8, FBXO9, FGF9, CBLB, LEMD2, MEFV, ADRA2C, FGF7, RASA2, HSF1, CASP10, TRIL, PTPRC, ADORA2B, AHSG, WNT11, MAPK9, SQSTM1, NFKBIL1, KMT2A, NDUFA13, MBIP, GABRA4,
PSMC5, CDK14, IL4R, GOLT1B, KIR2DL3, CCR7, SIRT2, HACD3, GSK3B, GRIN3A, WNT5A, HSH2D, FLT1, CSNK1D, PLCG2, TLR8, P2RY1, NDUFAF2, CHRDL2, TRPV4, BCL2L11, BEND6, NDRG4, NCR1, ATP2C1,
RAB33B, NODAL, ARHGAP18, TRAF5, WNT10B, HSPA5, LEFTY2, NEK7, RAF1, S100A13, TEK, PDCD5, ADORA1, ADIPOR1, PSMB9, NFKBIB, DVL3, LZTS2, PLG, ARF6, PLAGL2, RELN, NEK4, LARP1, FLCN,
COL14A1, PRKCH, FIGNL1, POLR3C, VRK3, ACTR2, CYP7B1, STRAP, AMHR2, PSMA4, FOXO4, PAFAH1B2, LATS1, PRL, PBK, PSMD14, EDN3, PTPN6, SPRY4, MUL1, HLA-DRB3, MOG, IFNAR1, ATP6AP2, STK3,
RREB1, NUAK1, NRARP, TMOD2, VAMP3, FOXP3, HP, USP19, HLA-DMB, GCLM, AP1M2, HIF1A, GBA1, GGT1, EPO, RGS7BP, RUNX2, SPIDR, PYCR1, QSOX1, SEZ6L, RTEL1, PLA2G7, GREM1, EPHB1,
CIB1, PSMD13, GATA3, VSIG4, TRIM39, MYO5A, TRIM8, GIPC1, CNIH3, UBE3A, SIDT2, HPSE, IFNGR2, LAX1, GSTP1, TAOK3, PIK3AP1, SORBS1, MGRN1, DEFB114, DOCK2, MYH9, ATF2, SLC9A1, RAP1A,
MMP9, ARFGEF1, KREMEN2, DUSP6, SOX4, SMURF1, PPP2R3C, ADAMTS18, FOXF1, PHF14, IRF7, PDE4B, RINT1, TRIM15, SRA1, ESR1, HDAC3, USF1, IL12A, ITGA2, SPRED2, LEP, DHRS3, FIS1, PRKRA,
TLR2, HNF1B, PSMB3, REL, SRI, RAPGEF1, IL7, MAP3K14, BMPR2, GNB5, COA8, IRF4, NXN, TNFRSF19, DUSP21, CARD11, LRP5, PRAMEF15, PIAS1, PRKCB, LY86, RGS8, COL1A1, INPP5B, MESP1,
KIR2DL4, SNX14, RNF14, INSR, ERRFI1, SEMA3F, PEX5L, SNAI2, RGS9, SKIL, CRB2, DACT2, CAMK2D, AIF1, CREB1, NLRC3, STK38, PPM1B, SPRY1, IL36RN, EP300, ERBB3, SKP2, MAP3K1, ITPR1,
DDX3X, SOX17, PDE6G, TBX21, DUOXA2, CADM1, ZNF205, ANKRD42, MEGF8, PRDM1, FAM13B, CFL1, HFE, DUSP1, TRAF7, TNFSF15, ERBB4, MECOM, LMCD1, NEK1, CFAP20, GPR55, CSF3, PRKCD, PSMC1,
FAF1, TIAM2, PSMC3, CRHR1, TWSG1, POSTN, PML, TRIP6, GNAT1, GSX2, TEX15, VASN, RHOJ, SEMA3A, FKBP1A, MYD88, RAB1B, BAX, MMRN2, BCL3, TFG, GOLPH3, CBY1, PPEF1, GAB2,
LRP4, CD180, HOMER2, LGALS1, CAPN3, PDGFB, BMAL1, HSPA1L, RGCC, ITGB1, GPR161, ITPR3, PBLD, JAK2, SMAD6, ERBB2, CRK, RAB7A, ARHGAP6, AMBRA1, FOXA2, ZNF277, DACT1, RGS12, RPTOR,
LRIG2, BRD4, AGRN, ASXL1, VAMP7, AGPAT1, PER1, SELENOS, KLF4, ITGB3, NPM1, WNT7A, IL19, STAT2, PAK2, SORL1, LY96, HGS, GATA4, SLC44A2, CRHBP, MRTFA, ITM2C, HTR1A, PSMB1,
BBS2, SETMAR, SPON2, CNOT1, IL6, FER, KNG1, LIMS1, WNT1, LRP6, REN, BID, TMEM161A, DUSP26, RPS6KA6, BRAF, RUNX3, APC, FGF22, KIF14, FFAR2, GPD1L, SERPING1, TRIM68, IGFBP1,
BIRC8, ASIC2, PDGFA, NCKIPSD, RC3H2, MTUS1, ESR2, LTBP4, BMP8B, LATS2, TFF2, FBLN5, PRICKLE1, NOX1, LTBR, BMP2, MAGI2, CDKN1A, RCAN2, FBP1, EDN2, CXADR, TNFRSF1A, DMTN, TMBIM1,
MUC20, GRB14, TAOK1, ARHGAP23, RBPJ, ACOD1, EPHA2, OCRL, CANT1, TACR3, CD8A, GPAT3, ARHGEF12, PROK1, TNFAIP3, IL23R, CHI3L1, NCKAP1, NTRK3, ARHGAP22, EPHA8, SESN3, LRG1, EGF, ARHGAP25,
CILP, SNX4, MTDH, CD40, DUSP16, ARHGAP24, INS, ROS1, FGF5, PLA2G2A, PLA2G5, TSPYL2, LASP1, CSNK2A1, TRAT1, TSPYL5, SHOC2, TTI1, TNFRSF10A, HLA-F, IDO1, ANXA2, POLR3G, YAP1, MAPK14,
BCL2L1, SPRED3, PPP1R16B, GPC1, TNRC6A, NHERF1, BTRC, CYLD, TERF2, PTGDR2, AKAP11, COLEC12, TNR, DCDC2, CDK9, MOS, MAP3K4, PHB1, LRP1, GLRX3, FGF1, MPP1, CACNB3, CD8B, PSMB2,
MAP3K13, SERPINE2, ARHGDIA, DAB2, HTR1D, DNAJA1, CALCA, SERINC3, HEY1, IL26, STXBP5, SERPINE1, BTN3A1, SOX11, SPX, UTS2, CACNB4, STRADB, CARD8, RHOV, CD46, MAP2K5, ILK, UCP2, INHA,
SCG2, SLC6A3, EPS8L1, CTTN, CTSL, RAC3, ING5, NR1D1, KANK2, POLR3B, MYOC, RPS6KA3, MYC, CASP4, IRAK3, CD80, ANKRD1, FZD6, KLB, FOXL1, NFKBIA, MYB, HLA-DQB2, TMEM237, IFT80,
GRAP, NUAK2, CGAS, BIRC2, LDLRAD4, SOCS2, ERN1, SUMO1, GTF2IRD1, TP63, KLK6, MBD5, NSMCE1, DSTYK, RHBDF1, ANGPT2, CHN2, CAT, EMP2, SLC9A6, MOAP1, CD19, ITGAM, GPR143, ARHGAP11B,
DAND5, HLA-DQB1, PHLDA3, TCF7L2, PSMD7, IFT20, NECTIN2, JAM3, RPA2, CDC42, TESPA1, NLRC5, DUSP7, TRAF6, PSMD8, METRNL, NGFR, PLA2G6, PSEN2, HSPD1, NF2, SZT2, AGRP, GNB1, LRIT3,
CNKSR3, FURIN, PPP2R1A, ADRB3, CXCL8, HOXA13, CRY1, TNXB, PDGFRB, AP1S1, RAMP1, DMBT1, APLF, RGS14, PHLPP2, ZBP1, TIPE1, CX3CL1, TNFRSF10B, IRAK1, FZD2, MED16, PDGFRA, ELF1, COCH,
MAP4K4, NCOA5, CDH13, CXCL2, FYN, TARBP2, WWOX, PDCD7, YWHAZ, PHLPP1, AMER1, EFNA5, AAK1, HERC5, EPHA5, CMTM3, CD27, CTNND1, CD96, MAP4K2, HSPA8, KALRN, AMER2, RAPGEF2, RGS13,
SULF1, MAP4K5, RHO, MAP3K6, SERPINB3, MAPKAPK2, IL36R, ABCA7, MDM2, TLE5, SERPINF1, ITGA5, ATXN7, TNFSF11, PDE4A, ATP2B4, RSL1D1, ARRB2, PRKCA, SFRP5, INHBC, IL12RB1, IGFBP3, PSMA8, LYN,
CARTPT, SYDE2, TXK, DYRK1A, MFF, USP17L2, ZSWIM2, DUSP9, GADD45B, GPRC5B, PINK1, CMYA5, CCN2, PRMT2, IL18, RUNX1, GHSR, PIK3IP1, LAMTOR2, ONECUT1, AP1G1, SOCS6, C2CD2L, CFP, SHC2
